AZD-6482
Homo sapiens, DGIdb

Targets (8):
- PIK3CB (phosphatidylinositol-4,5-bisphosphate 3-kinase catalytic subunit beta): inhibitor; ChEMBL
- PIK3R5 (phosphoinositide-3-kinase regulatory subunit 5): inhibitor; ChEMBL
- PIK3R3 (phosphoinositide-3-kinase regulatory subunit 3): inhibitor; ChEMBL
- PIK3R1 (phosphoinositide-3-kinase regulatory subunit 1): inhibitor; ChEMBL
- PIK3CD (phosphatidylinositol-4,5-bisphosphate 3-kinase catalytic subunit delta): inhibitor; ChEMBL
- PIK3CA (phosphatidylinositol-4,5-bisphosphate 3-kinase catalytic subunit alpha): inhibitor; ChEMBL
- PIK3R2 (phosphoinositide-3-kinase regulatory subunit 2): inhibitor; ChEMBL
- PIK3CG (phosphatidylinositol-4,5-bisphosphate 3-kinase catalytic subunit gamma): inhibitor; ChEMBL
